Set: CEBPB (part 1 of 4)
Species: Homo sapiens
Database: Harmonizome dataset ENCODE Transcription Factor Targets
Description: CCAAT/enhancer binding protein (C/EBP), beta. This intronless gene encodes a transcription factor that contains a basic leucine zipper (bZIP) domain. The encoded protein functions as a homodimer but can also form heterodimers with CCAAT/enhancer-binding proteins alpha, delta, and gamma. Activity of this protein is important in the regulation of genes involved in immune and inflammatory responses, among other processes. The use of alternative in-frame AUG start codons results in multiple protein isoforms, each with distinct biological functions. [provided by RefSeq, Oct 2013] (NCBI Entrez Gene Database, 1051)
Link: http://www.ncbi.nlm.nih.gov/gene/1051
Set type: transcription factor
Association: target gene-transcription factor associations by binding of transcription factor near transcription start site of gene
Measurement: transcription factor DNA-binding by ChIP-seq

Genes (10915):
DCUN1D5, KLHDC4, CENPL, GCC1, DERL3, FAM194C, GPSM2, FMR1, MIR323B, EBI3, HPCAL4, KRT15, CHD8, PIM1, HDDC2, H3C10, RNF32-DT, ETFRF1, PEX1, CNTN1, ALKBH4, DNAI1, H2BC5, APOC1, MIR558,
PRMT8, AIM2, MIR557, LOC100505666, PNPLA4, BPNT1, FIG4, FAM110C, NOP16, CACNG4, ACAD9, CXCL12, CEP83, GALK2, NR2C2AP, METTL1, OR1F2P, KATNBL1, CACNB4, CCDC170, FLJ42351, LOC283194, MRPL27, B2M, IQSEC1,
DRP2, ACLY, NUFIP2, GNB2, CHST12, FGB, CLASRP, HEATR3, CUL9, KAT6B, LUZP2, MAU2, CEP295, INMT, C18orf63, GMCL1, NELFB, FBLN2, ADAMTS1, COMTD1, DAP, CABLES2, NEIL2, MIR935, GRSF1,
CAMSAP1, OTUB1, DHDH, CEP76, MED16, ASB8, JMJD8, NFX1, MIR210, MAP3K1, CCDC116, BAG2, NHP2, PGM2L1, SHISAL2B, OR52A1, FOXN1, MAP2K2, HEMGN, EFHD2, ODAD2, MIR718, LOC100630918, LOXL2, CD160,
PDCD10, ARL9, MAP4K3, GNPTAB, NEK7, PM20D2, GRK5, DDC, MIR4302, MIR4312, KRTAP9-2, OPLAH, ATP1A1, ALPK1, CYLD, DUSP3, MAB21L3, H4C6, AP3S2, GPLD1, JUP, EIF3M, KRTCAP3, LENG1, ACTR3B,
AANAT, LAMB1, MTHFS, NUP88, NDUFA10, H3C2, CRYGC, EDC3, C19orf48P, MIR518C, LOC100507462, MRPS10, MRPL30, OST4, PRAF2, PLPPR3, BICD1, INSM1, PDCD5, P3H4, OARD1, ING1, MIR4732, DHRS7B, PPWD1,
GALNT6, DEPP1, ACAD8, MIR3646, AMPD1, DAD1, PCYT1A, LIPT1, CCR10, GPATCH2, GABARAP, NOP2, COL6A3, SLC33A2, OSCP1, OPA3, HAGHL, MIR27A, MFAP3, LOC100506368, NT5DC2, IL6, CX3CL1, PDGFB, APBB2,
AMZ2, PIK3C2A, DEXI, MIAT, MYO1E, CDK1, DIXDC1, GCC2, A2M, MYO15B, HOMER1, NSDHL, AK9, PLEKHA4, PIGW, CHRM1, GLRX, PABPN1, LOC90784, KDF1, MEIS1, POLR1B, GET3, BCAS3, GPX2,
C11orf68, MIR129-1, H2BC13, KRT81, MSI2, OR8J3, LINC00597, DAB1, FN3KRP, CCDC9, LOC652276, PA2G4P4, MYL6, NME6, D2HGDH, EEF2KMT, INO80B-WBP1, PJA1, MTERF3, P2RX3, ABCA2, MIR130B, PCM1, CFAP73, CUX2,
PATE1, ANKRD24, LNP1, C6orf58, NT5E, HNRNPAB, LINC00029, MIR3194, P2RY1, LINC01465, CHST7, NFAT5, GNAI2, OSTN, CACYBP, APLN, NKX3-2, DACT3, AFAP1, MIR658, MIR4781, ICMT, GADD45GIP1, MRPS21, MIR615,
FZD3, NDUFAB1, MUS81, IMPA1, HACL1, OC90, ERCC6, INHBB, CALHM2, EIF4A2, LOC284837, LOC729506, FSHR, OSGEP, MELTF, PIKFYVE, JAML, CEMP1, FAM120C, CLN3, LRRC42, POLR2C, DMAC2, IRF8, AGAP6,
HAUS4, APOBR, PPP1R16B, BLK, MIR3179-1, GDAP1, NAPEPLD, LINC00102, ABCG4, PLCB4, PCDHA8, CCDC83, GALNT15, CCNC, PPID, MIR532, CNTNAP3B, IGFL4, PPY, H1-10, FANCM, ARHGAP12, MINPP1, MYO9B, NUP85,
HDAC3, EIF5A2, FADS1, CA3, H3C3, OSBPL11, OXGR1, GANC, DPH3, MBD1, CDH10, LY6E-DT, KMT2E, SNHG29, ELL2, MRPL35, ALDH1A1, C3orf36, PPL, LOC200726, EBF2, MAN1A2, GABRA4, KCNH7, P2RY2,
APBB3, POLR2D, HPS5, CST11, POLL, SPOUT1, CNP, BCL9L, HOPX, MIEF2, ELF4, IL13, LMO7, HES6, LOC100132356, NBR1, ARHGAP27, NEMF, RTL6, DMWD, PCOLCE2, CTDSP1, ATP6V0C, MBNL3, F12,
ANGPT4, PRKAB1, EDN1, OPA1, PDE9A, PIGU, CD44, NRN1L, MDM2, PAXBP1, NOA1, CLIC2, ACTL7A, FRAT1, PHF13, KIF1B, ERBB4, ACE, GLYAT, MRPL28, MORN5, MIR1182, NUP214, COL1A1, HLA-DQA1,
MIRLET7A2, C15orf62, FSCN3, ERAP1, CARS2, MARCHF5, MPI, E2F1, JMJD6, MBTPS2, C1orf115, ATPSCKMT, F3, CORO2B, HMX2, KIZ, CDK5RAP1, DDX42, C5AR2, GMEB2, DCAKD, KMT2D, GIMAP5, GOPC, BRD10,
ERCC4, ABCC10, LOC643387, LITAF, C3orf52, ANKRD19P, BRINP3, LOC644172, ASB16-AS1, FMO6P, ADAT1, FTCD, MIR3678, MIR22HG, IK, ARMCX4, IRX6, TIMCC, FRA10AC1, ERBB2, MIR548AJ2, FANCA, PLXNC1, ORM2, BIRC3,
LOC439994, MIR4779, C1orf87, PABPC4, PIK3R2, MOXD1, OR4D5, FUZ, MOCOS, BBS9, CLCN5, ITGB3, AXIN2, HAO1, MICU1, ITIH4, PPM1E, ITIH5, IPO4, CUZD1, CD84, FAM111A, CLMP, B3GLCT, PHF23,
KYNU, OR52B6, CREB3L1, ARRB2, IGBP1, MIR550B1, CFAP97D1, DZIP1L, FOLR3, LOC100128288, MAGI3, DPY19L2P3, GPR82, ADAM28, ECM1, PRKAR2A, PLAUR, CAVIN3, MND1, ABCA5, ATP2A2, LSM10, NOTUM, MIR1237, LINC03033,
PPP1R21, DNAJB1, PCDHB9, PPP3CB, KCTD3, FAM201A, MAPK15, ANKRD52, EBP, MRPL51, ADAD1, KRT75, APC2, GPX3, ADRA2A, POGLUT2, MCOLN3, ISG20L2, NAA25, CASS4, HMG20B, LRATD1, ARHGEF37, EME1, CPSF2,
NGF, FAM133B, IKBIP, DRAXIN, ASGR1, NFIC, LDHC, MIR1304, B3GNT1, NEDD8-MDP1, HSBP1L1, NOC4L, CDC7, LOC100130417, DNAAF19, LOH12CR2, DHRS4, ERG28, OR4P4, PDZK1IP1, LAG3, FBXL5, MIF, INPP5K, CINP,
ACBD3, KRT38, CLPTM1, TMEM94, CRLS1, PHF10, MAP2, FSHB, GOLT1A, CUL7, NFE2L3, KIAA0408, KDM2A, CDC14B, CHN1, EXOC3-AS1, CRABP2, RTL8B, ERF, KLHL10, ANO6, MTUS2, IL20RB, NT5C3A, ARTN,
BOLA3-DT, CD200R1, CREB1, GGTA1P, DIAPH3, BBC3, CSRP1, CCL23, KRTAP10-6, ASL, KRABD3, CLPTM1L, PRDM11, C1orf74, INSM2, COL1A2, IKBKE, GSDMD, PHLDA2, FXR2, LINC01547, NIPA1, LOC100132891, EPDR1, HIF1AN,
FCRLB, KCTD15, IPO8, EIF2AK2, DEPTOR, C16orf96, HM13, GAL3ST1, CXorf58, CALD1, POMT2, ERCC3, KIF2C, DACT1, CDH4, CYMP, CBFA2T3, CSGALNACT2, CENPA, MIR4659A, MIR3175, DYNC2LI1, OPRPN, FOXP2, C1orf216,
FMNL2, MAN2B2, CLK3, CLPB, PRKCI, MIR1538, DDX11L9, HPRT1, EPCIP, PDS5B, CD38, H1-3, IRAK2, LOC100507424, KCNK5, CTRB2, GAMT, FAH, MIR4746, ASCL4, POLA1, PDS5A, KRTAP5-1, C5orf46, CNTNAP1,
ELOVL5, MICOS13, CROT, CCDC181, MTRNR2L2, NANOS1, PCTP, PLAC1, PHB2, OR4C45, LINC02817, CD2AP, PPP1R37, PBOV1, DROSHA, PAQR3, IFI6, LURAP1L, ABCB7, CALU, CRK, MIR1272, MTMR3, MIR4493, PUM3,
CYGB, ARFGEF2, CHTOP, C1orf21, ATF7IP, CHMP2A, IPCEF1, MEA1, BLOC1S4, DECR1, EIF4G2, AGAP4, ALDH2, NOTCH3, HS6ST1, MIR124-2, MIR2392, RAMAC, PATJ, FAM220A, GRM3, LRP1B, CELF4, MIR17HG, BRINP1,
FAM86EP, IDH2, LIN52, CD86, PDCD7, MIR4684, MAML3, DNMBP-AS1, HBS1L, C1orf50, ELP3, PPP2R5E, ARF1, C11orf96, FSTL4, H1-4, IFT52, FAM177A1, NIPBL, PAXX, GDAP1L1, AP1M1, NDUFAF3, NDUFA7, FRRS1L,
CLCF1, MIR217, HIPK3, BCL2A1, PCDHGB6, PILRB, IARS1, EOLA2, MT1B, MXD4, FLRT3, MCOLN2, GALK1, MRPS7, LTAP1, OFD1, GAS1, MIR4638, MIR4314, MIR181A2HG, PPP4R4, OGDH, DNAJC21, C3orf85, ITPRIPL2,
GJD3, ASPH, FAM47E, ELL, KPNA6, CHMP4B, PAX3, GJB3, C9orf72, MTMR14, FYTTD1, LOC440117, HCST, DNAJC16, ATF6B, MIF4GD, DHX30, LAMB4, RELCH, HTR3B, CYP11A1, ADAMTS9, EIF2B4, GDF15, NTSR1,
HSD17B4, COG5, NES, LOC148413, PKP2, MTRFR, PRMT6, PAFAH1B1, ARHGEF10, MTNAP1, GPRC5A, DGCR5, FA2H, PITPNB, EYA4, NPFF, ANGPTL5, HDHD5-AS1, MPLKIP, FGF11, FNDC3B, ADRA1B, CARF, MFRP, EHD2,
DCBLD2, BCL2L15, COL25A1, POLM, AIFM2, B4GALT3, AGO2, GOLGA5, CACFD1, PALM, ABCB8, LY6E, MS4A6E, ANKRD31, ARHGAP19, FAM20B, AMOTL2, GET4, LRCH3, NTHL1, MIR4786, ASAH2B, EIF1B, MYL3, HNRNPU,
KCNH1, PMF1-BGLAP, ARMCX2, CFDP1, CIT, ESRG, GLYR1, MIR3189, FIRRM, LOC100128361, DNER, ALDH5A1, CARD16, IFTAP, LGALS1, ANAPC4, ANKRD35, CCNE1, MAP3K8, OXCT1, DBI, FBXL3, MIR760, CTSH, KARS1,
MYCN, LRRC47, ANKRD10, KRT6A, ATP6V0E1, HIPK4, MIR548G, GSTA7P, GALR2, PCP4, MANEAL, MBTD1, CEP135, CCNYL1, MIR183, NIPAL3, BRMS1, MFAP3L, MIR135B, MVD, E2F6, NUDCD3, FAM124B, GFM1, MIR4669,
LOC645434, SPATA31G1, ICA1L, MIR491, C10orf71, C5orf34, B4GALNT1, CFAP47, NXPE2, EXOC6B, ABITRAM, ADAM21P1, CHML, KDM5B, LAMA4, LOC100506393, ALDH18A1, MIR1914, PPIL3, CFAP263, ALG14, MARF1, LMNB1, AP1S2, EMC3,
GBA2, MYLK-AS1, INPPL1, PPP2CB, JAGN1, P4HA2, ABL1, BPNT2, CHAF1B, MIR141, GDAP2, HIPK1, DNAAF8, PLEKHG7, MIR3667HG, CT83, MIR3912, ANKRD6, ANKEF1, EPC1, SACK1E, MTARC2, AKAP8L, ARHGEF17, CHRD,
GAA, KLHL5, GSTA4, ITGAV, ARB2BP, MTRR, PRB2, HBEGF, EWSAT1, NMRK1, KPNA4, KHDRBS1, DTD2, ARMC5, HK1, PLXNB3, LFNG, ATP13A2, IER5L, MMP2, E2F8, CELF3, PBX1, ALYREF, BDP1,
LEKR1, DICER1, FDXR, NDUFB4, ACBD4, DIAPH1, CCNJ, CCDC90B, OTULINL, MIB1, LYSMD4, CR2, EXD1, ARRDC1, GZMH, POLR2B, SLC71A3P, LOC339298, HELZ2, PECAM1, GABRA2, ASNSD1, MBP, LINC02913, PRKAG1,
DCAF8, ERP44, ARPC5L, LOC100506990, DOCK7, ARHGAP26, CHCHD1, NABP1, EPHA4, MYL1, DYRK1B, PPP1R3F, FPGT-TNNI3K, PRKAR2B, MIR4503, IL11RA, DNAJC1, GAN, ARHGAP11B, PHLPP1, KLB, PHF21A, CHSY3, DDHD2, CENATAC,
PMM2, MIR3688-2, IZUMO1, FAM138A, NDUFV3, MIR193A, MIR146B, NAA35, TENT5C, LBR, LYPLAL1, AARD, PKP3, GAP43, PRKAB2, H2BC7, FGFR1, COQ10B, TAFA5, DPH6, A4GALT, DUSP2, MRM2, ELP1, MSH2,
LOC285627, GABBR2, MIR517B, LRIG2, BMPR1B, FGL1, GTPBP2, GTF2H1, GYS2, CCNY, INIP, AMT, MIR1469, ADGRF2P, DAGLB, CTNND2, IL6R, MIR449B, LDHA, GMPPB, MTHFD1L, PLA2G1B, FANCC, KIF20A, ERV3-1,
MIR4276, EXPH5, BAZ2A, MIR4761, DRC7, ANO1, ABHD15, APEH, ARPIN, HOGA1, HMGCL, ENO3, UTP25, NTRK2, FGF10, ERVMER34-1, LOC389765, H4C4, HSD11B2, NTPCR, PPP1R3C, DGKQ, KLF13, ARHGAP10, CT62,
GNG7, NSUN4, JAK2, POM121, GPR148, CXCR1, MIR1292, APOL2, PEBP1, AJUBA, ARHGEF38, MCU, IMPACT, NPR3, GCSH, COPB1, GLB1, HEBP2, MGAT1, CCN1, CSPG4, FYN, DIS3L, HBP1, HSPA6,
HCG11, ISY1-RAB43, OPHN1, MIR1260B, BIN2, TLNRD1, NKRF, AFF3, GOLPH3L, CLTB, MCF2L-AS1, MIR3651, B4GALNT4, DPPA4, PRDM2, APOA2, ALPK2, PFKM, MIR548F5, NR1H4, PEX5, NPY4R, MIR4253, C9orf163, EVPLL,
NAALADL2, LIG3, CCDC142, MIR34C, LOC284950, ELK3, MARS1, H1-0, POU3F2, PICSAR, DNLZ, MTCH1, GRHL3, HAR1A, LINC00265, GUSBP4, C10orf55, CALCA, PLCL1, BTAF1, GAK, MYCT1, MBNL2, MFSD12, CRADD,
MIR199A2, PPARGC1B, C22orf46P, ALDH9A1, BRD7, MBIP, ELOVL7, KTN1-AS1, GPC5, ABCC13, INTS7, ITIH1, ADGRV1, DAB2IP, EXOSC10, GTSE1, MCTS1, MYBPHL, NR5A2, HGFAC, HOOK3, NYNRIN, FCRL1, NAA11, LIMD1,
INTS10, LMNA, ADGRL2, RBIS, PRH1-PRR4, BOD1L1, MIR423, PRKRA, NCSTN, PPAN-P2RY11, BRWD1-AS1, IL31RA, CHMP4A, AXL, NDUFC1, PHLDA1, APIP, CTSS, HECTD4, CAMKK2, FKBPL, MIR3160-2, GABPB1-IT1, COPS6, KCNK15,
HYLS1, NFATC3, ANXA8L1, DDX56, NAGPA, CCDC136, POLG2, ANKRD55, ANG, MED19, HRG, ANKRD26, NOL10, PLA2G4A, MSL1, H3-3B, HS2ST1, NCCRP1, CFAP107, LOC100288748, PPM1M, CIMIP6, AGPAT4-IT1, KCTD13, PHIP,
IRX5, PPP1R3D, H2AC7, ODAPH, LOC100128993, BRAP, PIM2, H4C12, ECE1, HSD11B1L, CC2D2B, LRRC4C, HSPB6, NIN, CAPN7, MRPL32, MOB3B, IL4I1, AMZ1, MCM7, MIR148A, PAIP1, CTNNA3, CHRDL2, PKD1L3,
ACSM1, GPBP1, ASAH1, HARBI1, CNPY3, HERC5, DTNB, CHURC1-FNTB, OR52B4, BLOC1S5-TXNDC5, TLE5, CLCN2, IL18RAP, PARP11, ATF6, NME1-NME2, FBXO33, GINS2, BCAR1, H2AP, DTX3L, NDC1, CCDC86, BABAM2, CDK16,
CBX3P2, C1QTNF6, MIR181C, AEN, GALE, GFOD2, ANO4, MIR3130-2, GHRLOS, CCDC163, MIRLET7BHG, C12orf57, LOC642236, PRG2, ARHGAP1, BPTF, CCDC177, CXADR, ITGAE, ADAM30, FHIT, FAM156A, MYH4, MIR4251, C15orf61,
LOC100288911, CNTNAP4, MEIG1, FNBP1, LOC643770, C16orf89, LIMS2, POU5F1P4, EEF1AKMT2, EPB41, B3GALNT1, GAS5, FAM111B, MIR663B, PLOD3, GNAO1-AS1, CCT8L2, MYRF-AS1, CCDC25, AGMO, CIDEA, FGGY, DTHD1, HTRA2, C1orf94,
ATP10D, FLYWCH1, PCSK1, PTPA, H2BP1, LOC100507600, FAM241A, AGMAT, LAMC1, BAP1, MIR3127, MST1P2, LANCL1, FOXM1, FIBIN, LINC00293, HSD17B1, FADS3, POLE4, ATP6V1B2, LRG1, MDH2, APOM, KLC4, COX20,
PMEPA1, IRS4, CSAD, FDPS, GLI2, PLN, OLFML3, MIR3919, BMS1P4, MRS2, MEIS3, GPR160, ANAPC1, CYS1, OR2M2, ARHGAP20, LOC100505841, PLCE1, PIGL, MIR21, CEP89, LUM, KNL1, ALG10, MIR320A,
KLF9, C1QTNF9B, PPP4R2, PQBP1, PLEK2, GPHA2, GJD4, CCDC160, PROSER1, KIF26A, ODF2L, FAXDC2, ALKBH6, FBXW2, MIR222, LHX6, DRC4, MALT1, FOSB, MIR4449, ESPNP, MIR548I4, CHAMP1, MRPS14, AP1B1P1,
DENND2A, BCOR, POLQ, EIF3C, MRPL50, ARRDC4, HNRNPF, HTR7P1, HJV, PLEK, INTS11, ANGEL1, IL3RA, CCDC120, ORMDL3, H4C16, DNTTIP2, HSP90B1, KLHL42, CDCA5, MPZL1, FAM161B, LINC01551, KDM5C, MMP25,
HMCN1, PLCXD2, CACTIN-AS1, NLRC4, HSD3BP4, MRPS12, NEU2, ACBD5, PRKCZ, BCAP31, MIR196B, EPN1, HNRNPLL, CDKN1A, PABIR1, PPP1R42, POC1A, AOPEP, JMJD7-PLA2G4B, ERVFRD-1, DRC12, MON1B, CCNO, GCHFR, CARD10,
GRB14, ITCH, EBNA1BP2, MACIR, GOLGA8A, KIAA1191, ARL3, MIR200B, ATF4, GGCX, PIWIL2, FLOT1, CBX4, BRCA2, ALG9, FSD2, ACOT12, COMMD1, CPPED1, FAM13B, MIR520G, NEDD9, ENTPD7, MIR3936HG, ILF2,
HTR1B, VCF1, MZF1, IFI44, IQGAP3, PMS2P3, NUDT4, P4HA1, AQP4-AS1, NCOA3, DHFR, LRRC46, ACTMAP, DNAJC19, CORO1C, MIR4774, NWD1, ADISSP, C8orf76, MIR3913-1, HNRNPL, HNF4A, CDK7, CILP, FBXO9,
PLA2G12A, ATP6V0B, ATP9B, DSCAM-AS1, HGSNAT, NOS2, PEG3, ADRA1A, MAN1B1, GABRB1, COX6A1, P2RX5-TAX1BP3, CD74, GTPBP1, NLGN1, PIK3R6, COA8, HOXC11, POLG, LOC100288778, GFI1, CMC2, MINDY4, EXOSC5, PHF5A,
GATA6, DCAF17, LOC643441, MAP1S, MIR3198-2, EIF1, EIF3L, MTURN, SRARP, BTBD1, KRABD4, FOXN3, CXCR3, BTN3A3, CDKN1B, CEP250, PEX12, PLD3, ARNT, MCMBP, IL1A, PNPLA5, NPTX2, DYNLL2, CHP1,
ADM2, OXR1, APMAP, LOC100288842, IL1RAPL1, ABCD3, HNRNPDL, CAPN11, PIAS4, LTBP1, PLPPR2, MFGE8, CBLN4, CCDC152, CBLN3, JPH2, MAP2K5, MIR4678, FTL, PIGX, HEYL, DGCR6, METAP1, C2CD4A, DOK1,
CSNK2A3, DEFB1, BASP1, CTSB, CMTM6, ARMC6, NPHP3-ACAD11, PICALM, MIER3, DAGLA, ABCC1, E2F3, ATP5MF, MIR148B, ALDH1L1, ADAMTS14, PLA2G15, NXNL2, ELAVL1, DRAM2, IDS, KLHL38, PPM1F, ADGRB3, KCNAB2,
MEF2D, BROX, ERCC6L, PCLO, CEP120, LCK, ATP6V1A, DCP1B, HAPLN4, MAFF, MTRNR2L8, MSL3, NPRL3, MIR150, ANKRD30BL, HOXB9, LAD1, PLIN2, NOS3, OSBPL7, AKR1C6P, KIRREL3-AS3, CCDC169-SOHLH2, ECT2L, MT2A,
IDH3A, GRIK1-AS2, CACNA1D, B9D1, PRM2, AFAP1L1, MPG, MIR4479, GIMAP4, GNL1, DIP2C, TOP6BL, ACVRL1, DOCK3, GNPTG, GNAT2, MSANTD3, MMP1, M6PR, CLIP2, CCR4, ARHGAP31, MIR4480, BAG4, MIR4492,
NLE1, CDH18, PELI2, TEDC1, MIR1224, LOC100130451, GIN1, LIAS, FJX1, IGFN1, FLT3, ARPC4, MIR548J, KREMEN2, CAPZA2, MAGEB10, NPBWR1, DDX11L1, HPR, DYNC1LI2, GPR137C, CCDC150, ASIC1, EYA3, ADAM17,
LINC00324, CDH9, EDARADD, SLC66A1LP, FSTL5, MIR211, CHDH, H1-6, GLYCTK, POLR3A, KCNJ12, HFE, GSPT1, CADM4, CDK13, PER2, MIR4792, IL21R, MIR622, MANBA, OSM, ARFGEF1, H3C15, PAICS, MAFA,
OLFML1, PDHA1, C11orf86, KHDC1L, CD302, PREX1, LOC286190, H1-5, MB21D2, POLR2H, PRKY, BCL6B, IL1R1, ERC1, PITPNM1, GFER, ATP5MC3, DPEP2, ATXN1L, LSM4, ANKRA2, MIR592, CADM3, KIAA0040, H2BC20P,
DMPK, MIR3155B, LNPEP, HPS4, BGN, LOC100507194, CAP2, FAM138E, CUEDC2, LARP7, NEXN, MGC12916, BTF3, KRTAP13-2, CBLC, HSBP1, PGRMC2, MIR34A, C1QC, WASHC4, FSTL3, GPATCH2L, GRPEL1, NAPG, ATXN7L1,
GYPA, COQ6, IBA57, FKBP3, CTNNBIP1, FBLN7, DUSP21, H3C7, HOXA5, MIR376A2, NFKB1, DRG2, PCDHGA5, BNC2, HEXB, IL17RA, EPS8L1, CACNA1S, MIR1204, NRBF2, LINC00254, EXOG, ANGPTL4, MDFI, CYCSP52,
EIF4G3, MIR506, ARGFX, AAGAB, MPND, CFAP43, DLK1, FNDC8, MIR4796, N4BP3, HS3ST2, MRPS2, ANKLE2, NBPF1, LOC100288846, GABRB3, BORCS8, HNRNPUL1, EXOSC3, CLEC2L, DYNC1I2, HYKK, LRRTM3, ATMIN, GARIN6,
IFI30, NR0B2, CCT6B, CCDC124, CACNA1F, PCSK2, IREB2, FLT1, ITGA11, CCDC32, KIAA1958, NONO, HVCN1, HPS1, IPMK, LOC494141, MIR3938, MIR124-3, MIR548F3, BBS7, CDCA4, AMY2B, DKFZP434J0226, PAEP, CS,
FNTB, MIR4759, IFT81, H2AZ2, PDZD7, CCDC138, GPT2, NOTCH1, LOC100132741, LOC100652770, LDLRAD4, AGGF1, EIF3D, C1orf52, MPHOSPH6, BCL7A, MCM10, CDKL5, ECHS1, MIR4443, LIN28B, CERK, PEAK3, AUNIP, AGR2,
GPR35, GBP4, POSTN, INPP5B, FAM47E-STBD1, C5orf15, POLR3GL, FKBP4, PAX6-AS1, DCTN4, CCDC14, PKMYT1, CPNE5, GZF1, MIR654, ASCC3, AP2A2, DCLRE1C, PML, NIP7, LOC284632, DCAF7, LAIR1, MIR564, PLA2G6,
NR3C1, DLL4, MIR4636, NGRN, GYG1, GRAMD2B, DUSP4, MYO16, LIN54, PPIL2, LOC286189, AARSD1, CCDC8, EIF3F, DENND4B, BCL9, MRPL21, IL10RA, FAM86HP, MIR185, MERTK, OSBPL2, OR6P1, RACK1, INTS5,
CARD6, POP1, ATP5MGL, OR5I1, DHX32, MIR1249, BEND3, NMRAL1, PRMT3, GOLM2, DKK1, EZH1, AKIRIN1, IFT88, FRMD3, EHBP1L1, MTCP1, RFLNA, FZD4, PPAT, KANSL2, OSTF1, PHYHD1, CCNA1, BEST3,
CHI3L2, MLH1, PCDH18, CSF1, FBXO39, DDOST, MPRIP, NPDC1, LTN1, DAAM1, CASC3, CNN2, CRIP1, CTSZ, NUDT5, PIK3C3, GCNT1, NAT1, ANKRD45, H2AC8, GSTCD, DLX4, IL12RB2, C22orf15, PDE4B,
LOC100131655, ABL2, GRTP1, ARHGAP15, NOTCH2NLA, METTL14, IL15, P4HB, CKAP2, KLK10, NBL1, MRPL4, CRTC3, HBQ1, C2orf42, LEMD3, KLHL3, FAM161A, MIR646HG, KCTD11, CBS, CARNMT1, FAM234B, SLC61A1, FOXK2,
KRT37, MIR609, PKN3, CNNM2, MIR3610, BEST4, MRPL39, HTT, MOB2, KRT3, KLRD1, IL1B, ARHGAP40, DCAF11, PARL, CRAMP1, GGNBP1, LRP10, LOC100131564, CAVIN4, DDX46, DHX35, AP3B2, EPOP, DYNC2H1,
LTA4H, ANGPTL6, PLPP2, LOC441455, CA1, PIGF, EPOR, PAPSS2, MIR4738, LINC00574, BNIP2, AP3D1, MIDN, FAM120AOS, PPM1G, CHRNA2, ORC3, F2R, COLGALT2, EIF2S1, HIPK2, CPA4, MYH16, HOXB13, ARPC1B,
MIR3124, PPFIA3, H2BC8, FXYD3, MFSD2A, HCG4, NAXE, KIF15, CUTC, EFCAB13, AMIGO3, CCND2, PIGP, PAMR1, MRPS23, OR10A7, OPN3, AGXT, GPR62, DKKL1, IGFBP3, GPRIN1, MDH1, ACIN1, MTRNR2L1,
PCSK5, PHF12, HOXD11, GRM8, AGPS, COPS3, PPFIBP1, PRKRIP1, GPAM, ADPGK, OR5D13, NAA30, H2AC6, NMT1, LIF, AKT2, POU6F1, PHLDB1, MIR29A, ARSJ, AZI2, FRS3, METTL2A, ENPP2, ARHGAP39,
COL12A1, INAFM1, MSRA, BMP6, PPARD, AFMID, CCDC110, PPP4C, C10orf53, MTDH, HEY2, WASHC5, FUCA2, GLCE, EPHB1, ALX1, KCNH2, MAP3K7CL, PLIN1, ALDH8A1, LOC641746, EEF2, HOXA1, FAM219B, CST9,
CPED1, BNC1, LOC285847, LTV1, GALM, ARHGEF11, KDM4E, GART, CENPO, LYSMD2, AKAP7, ICAM4, MIR4773-1, PPA1, NLRP12, HACL2, CDKN2D, PCGF3, HYAL1, NCBP2, IRF2BP1, CIDEB, CDKN1C, NCKAP1L, LDHD,
PPP6R3, PRKDC, NFIB, IFIT5, HLTF, CAGE1, CLMN, NARS2, DOC2B, HHEX, GLI1, LAMP3, GPD2, KLF6, MYC, GIPC1, EEF1A1, DLEU2, ABCA10, LOC374443, HNRNPKP3, MARK3, PEPD, MCM3AP-AS1, COL24A1,
GDPD4, ABRAXAS2, HCLS1, AHSP, FOXK1, MIR124-1, MIR143, PADI3, KRTAP20-2, C3, FGFR3, HOMER3, MIR3655, ATF5, ANAPC15, ARRDC1-AS1, NKAIN3, ABT1, PEX16, PCGF5, CHGA, KLHL25, CPNE9, ATXN2L, PCNX2,
EPG5, EIF5B, NKD2, ARSL, NIPSNAP3B, AP2S1, HIGD2A, DKC1, APOC2, GUSBP3, KNTC1, EPCIP-AS1, LINC00482, GATAD1, LINC01553, CREM, CDC42SE2, ARPIN-AP3S2, DMRTA2, MARCHF10, FOXS1, ASMTL-AS1, DOHH, PDE7A, ASB6,
MIR100, FANCL, CPSF4, LHFPL4, ADSL, MAP1B, MIR2276, LRRC28, CCDC158, CEP55, PMP22, CENPI, ARPC4-TTLL3, DLK2, FBXO38, IER3IP1, BIVM, ENPP1, PLAC8L1, ELOVL1, NAB2, B4GALT7, LSS, PNMA5, PRDM16,
FOXRED2, BTG3, CYP4A11, ANAPC2, DEMA1, GRM1, KCNS2, MIMT1, TMEM277P, LINC02914, GRIPAP1, LOC100499484, IQCF6, NCK1, C2orf15, ATP2C2, LOC646471, MIR4754, C4orf51, PIK3CA, BCAR3, KRCC1, MRPS31, DDX23, NTRK3,
PAPLN, EIF3B, GUSBP2, KRT12, F11R, NEU3, GNRH2, PRAP1, ABCF2, CITED4, HUWE1, PA2G4, NDUFB7, PDP2, DOLK, POP5, NEXMIF, BBS5, CCR9, PPM1H, TMEM267, CKAP2L, BEX2, ELAVL4, C11orf42,
CLDN15, BRIX1, CCL26, PLEKHA8, LINC01600, CARD8, GALNT14, PPP1R3B, KLHDC3, ARL5C, PDXP, PNPT1, DCTD, PLAC8, LMO4, DVL1, ARIH2OS, PFKFB4, GOSR1, MED7, ANXA4, ASXL3, MIR4741, ENO1, PROSER2,
DCSTAMP, CARINH, BECN1, LMOD3, AGER, GH2, NRP2, ANKRD18DP, CCDC22, MTERF2, HEMK2, PRKAR1B, ATRAID, TAMALIN, EPB41L1, LOC100126784, ALDH3B1, CDC25B, NALF1, NADSYN1, COG7, MIR548AI, MIR7-2, DDX19A, CMKLR1,
DNAAF2, KMT2A, ASB5, DNAAF3, MIR3141, CDCA8, BRME1, PNRC1, HOXC5, MIR548AD, MIR221, KGD4, C2orf68, IL17RB, CELSR3, POLR1E, FABP3, MYDGF, CPNE3, MTHFD1, MTA2, MIR376C, LOC90834, ENC1, GRIK2,
FBXO43, JUNB, GPCPD1, ACBD6, OR8G2P, ATP6V0A2, MIR4697, IFNGR2, LATS1, GM2A, ABCA15P, SLC75A1, DNAJC27-AS1, PGAP2, HBB, LOC100630923, COG2, ARHGEF10L, FITM2, KLF4, ITPRIP, GJA5, DNAJC5B, NAT9, GPR63,
GOSR2, EFTUD2, CHD7, PPP6C, LRP12, LOC648691, ABHD1, PCNAP1, ESM1, PRDX1, INO80E, DDI2, NSFL1C, FAM216A, NDST3, ANKRD37, MIR4645, ARMC3, PGA3, ZFTRAF1, BLOC1S6, GATA4, DDX20, LURAP1, CFAP184,
MCM5, CHCHD3, CSNK1E, MIR4730, KCNIP1, FLJ36000, PHAF1, MOCS3, DLEU7, C14orf39, CDC42, ADGRG3, H2AZ1, IWS1, HCAR1, IL32, NME9, CFAP97, HP, OCLN, GCNA, LOC730102, PARK7, NDUFS4, CERCAM,
BRD1, SACK1F, KRTAP5-4, CCDC18, OTUD4, ASB1, GGH, CDKN2B-AS1, DTWD1, ESCO2, EMC4, IL4R, APC, POLR3C, LMOD1, MYBL2, FAM193A, MIR4789, ATP6V1F, MEIOC, ITPR3, OR9Q2, CADM1, GINM1, FTX,
PLGRKT, NRIP3, COMMD10, ACADS, IPO13, FPGT, GALR1, CPNE7, PATL1, MIR4698, DDX55, BMP1, KYAT1, CLK2, EVI2A, C12orf71, MINDY2, IFITM1, LOC100289495, FERMT3, FEZF1, MIR512-1, FSIP1, DIS3, ME3,
MMP7, GSR, COPE, HIC1, PFKFB3, ABHD12B, HYOU1, CXCL14, INVS, PKIA, LOC643623, ESR1, FAM131A, CFAP210, CDC73, HNRNPA3, EEIG1, CMC1, FUNDC2, GLRA1, PEX5L, IGSF9, GNGT1, MIR125B1, MS4A15,
PALB2, MTBP, GARIN5A, P2RY12, TIMM29, CISD1, CTIF, COQ8A, CENPE, L3MBTL3, PDLIM3, PARS2, ARHGAP45, LOC100287846, CCDC57, MTSS2, KXD1, BTBD17, AKAP8, CDC45, PRCP, MIR302F, ICE1, LTO1, LOC100287944,
C16orf46, FAM86B2, AKR1C1, DOC2GP, CHSY1, PROM1, CYB5B, CCDC51, MIR1205, CHRNB4, CTCF, RMC1, ACKR1, ABHD18, MIR144, FOXN2, MMRN2, GOLIM4, FANCD2, LIN7A, LRRC34, LOC440700, EXOC7, ARPC1A, MKI67,
MLLT10, NCOA2, PGBD2, MAPKAPK2, BET1, ATG4D, FKBP9, KLHL28, FBXO11, MIR4322, ACADL, MYD88, LOC731424, HTR3E, NOC2L, PPP2R5A, ANKRD44, MIR1248, LOC153684, KCNT2, MIR3936, CD48, FAM180B, CRACR2B, DHX37,
ITGA9, IER5, RIMOC1, DYDC2, IQGAP2, COX15, PCF11, PCNX3, RIOX2, ATP5MC2, STMP1, COXFA4, ARSK, LAYN, NEK1, CYB561D2, CAPN10, LRIT3, ADARB2, IPO7, CCNF, PRKX, DLEC1, FLVCR1-DT, MIR3129,
ARHGEF6, ATAD3A, MIR4750, KAT2B, LMO2, GLRX5, CFHR4, HEY1, MIR4677, CTDSPL2, NDUFA11, ACOX3, NUDT22, FAXC, FAM120B, GLOD4, GMFB, HPSE, PMS2P1, CAPN15, COQ3, C2orf76, NRAD1, INE2, ADK,
ACTL6A, NR3C2, KCTD17, BCL3, GATC, C4BPB, CDK11A, MOB1A, MAGI1, ATG10, LINC00472, NCR3LG1, EFR3A, OR5H6, IFT43, MIR548W, FER1L4, MKS1, LINC00485, GMPPA, KCNAB3, CPXM1, ABHD8, IRF4, SACK1D,
GPBP1L1, HIRIP3, ZFTA, GPC2, ADAM22, MIR4268, DYM, ARL6IP1, MYH10, OMA1, KNOP1, GPR18, BDNF-AS, HLA-H, LRRC27, GTF2F2, ABHD12, HSD17B14, APOA5, DUSP8, CELF1, METTL13, MIR676, PRKCQ, INSL6,
MOS, FAM174A, ECI1, MIR942, PNMA8B, LCMT2, MZT2B, MIR449A, ALDOC, MIR1-1HG, HAUS8, CDT1, CD96, SPMIP4, NDUFS2, CD28, FAM225A, CFAP20DC, CYP20A1, NFKBIZ, METTL18, GLUD1, PPIAL4D, LYRM7, EXOC8,
C15orf40, IFRD1, FAM221B, H2BC6, EFCAB11, PRMT2IP, IL13RA1, KRT19P2, CRYZL1, AGBL2, FGF7P6, DENND4A, SACK1G, PPFIA1, AIMP2, NCBP3, PPIC, NEDD4L, FHL5, MYLK3, CFI, ANKRD16, FAM187B, RMP64, F2RL3,
CCDC74A, NANP, MFSD8, HIGD2B, KRTAP2-2, HSPB2-C11orf52, BSN-DT, HSD3B7, IL40, CD40, PI4K2A, FUT4, ACSS3, CEP72, FAM24B-CUZD1, COX7A2L, LOC100133461, COX6B1, NFIA, IL7, CERT1, GCSAML, AFG3L2, CAB39L, OTULIN,
CARNS1, COL6A2, CEP95, LOC286059, DUSP16, F13B, MMACHC, EPGN, ARF6, MRPL33, KCNQ5, COX7B, DTX4, KIF26B, ISL2, MEST, BFSP1, MEPE, CMYA5, LOC388553, GFAP, CEP20, LAMTOR2, CRTC1, GLUL
